ketone body biosynthetic process
Drosophila melanogaster, Gene Ontology annotations

The chemical reactions and pathways resulting in the formation of ketone bodies, any one of the three substances: acetoacetate, D-3-hydroxybutyrate (beta-hydroxybutyrate) or acetone. Biosynthesis involves the formation of hydroxymethylglutaryl-CoA, which is cleaved to acetate and acetyl-CoA.

Identifier: GO:0046951
Synonyms: ketogenesis; ketone body anabolism; ketone body biosynthesis; ketone body formation; ketone body synthesis
Parent terms: is a small molecule biosynthetic process; is a fatty acid derivative biosynthetic process
Aspect: biological process
Evidence codes: IBA biological aspect of ancestor; IMP mutant phenotype; ISS sequence or structural similarity; NAS non-traceable author statement

Genes annotated directly (4):
- Acat1 (Acetyl-CoA acetyltransferase 1): involved in, NAS PMID:35177854
- CG8888 (uncharacterized protein): involved in, ISS
- Hmgcl (3-Hydroxymethyl-3-methylglutaryl-CoA lyase): involved in, NAS PMID:37225684; IMP PMID:39824470; ISS; IBA
- Hmgs (HMG Coenzyme A synthase): involved in, IMP PMID:39824470
